# 4-Hydroxytamoxifen

Organism: Homo sapiens
Source: DSigDB
Evidence: Therapeutic Target Database

Inhibitor (6):
- ESR2 (estrogen receptor 2)
- PRKCQ (protein kinase C theta)
- PRKCD (protein kinase C delta)
- PRKCZ (protein kinase C zeta)
- PLD1 (phospholipase D1)
- PRKCE (protein kinase C epsilon)
